microRNA set: mTOR signalling
Species: Homo sapiens
Database: miEAA, miRPathDB Reactome mature

microRNAs (23):
hsa-miR-125a-5p hsa-miR-126-3p hsa-miR-1298-5p hsa-miR-143-3p hsa-miR-145-3p hsa-miR-16-5p hsa-miR-184 hsa-miR-378b hsa-miR-378c hsa-miR-378d hsa-miR-378e hsa-miR-378f hsa-miR-378h hsa-miR-378i hsa-miR-382-3p hsa-miR-422a hsa-miR-451a hsa-miR-4638-3p hsa-miR-494-3p hsa-miR-497-5p hsa-miR-5094 hsa-miR-744-5p hsa-miR-99a-5p
